Set: SCHIZOPHRENIA, BIPOLAR DISORDER OR MDD
Species: Homo sapiens
Database: Enrichr library GWAS Catalog 2025
Set type: genes mapped to variants associated with a trait
Resource: https://www.ebi.ac.uk/gwas

Genes (17):
CSRP2, DCHS2, ZNF354C, ADAMTS2, PECAM1, ADAMTS19, CCBE1, E2F7, TEX2, EHF, AEBP2, TFEC, FTO, CSMD3, PCSK5, TES, TRPS1
